doc2b
Homo sapiens, Harmonizome dataset GeneRIF Biological Term Annotations

double C2-like domains, beta. There are at least two protein isoforms of the Double C2 protein, namely alpha (DOC2A) and beta (DOC2B), which contain two C2-like domains. DOC2A and DOC2B are encoded by different genes; these genes are at times confused with the unrelated DAB2 gene which was initially named DOC-2. DOC2B is expressed ubiquitously and is suggested to be involved in Ca(2+)-dependent intracellular vesicle trafficking in various types of cells. [provided by RefSeq, Jul 2008] (NCBI Entrez Gene Database, 8447)

Set type: biological term
Association: gene-biological term associations from literature-supported statements describing functions of genes
Measurement: association by literature curation

Genes (3):
- DOC2B (double C2 domain beta)
- STXBP1 (syntaxin binding protein 1)
- STXBP3 (syntaxin binding protein 3)
